Organism: Homo sapiens
Source: ChEA3 tissue library, colon
Content: genes co-expressed with the factor in samples of this tissue

Co-expressed genes (300):
SPIN2B, ATP6V1G1, PMS2P7, FDX1, TMEM11, CISD1, COMMD3-BMI1, TECR, GEMIN7, RP11-599B13.6, ATG5, ZNF771, TM9SF1, CYP39A1, PLEKHB1, BOLA2, POLD4, RBKS, NDUFA12, CIAPIN1, MRPS6, PRR34, COMMD5, ALKBH3, HGH1,
SOX30, ZDHHC13, RBM42, BTD, CD58, SNRNP40, WDR48, MED29, RAB19, SCFD1, MPC1, ABHD13, METTL25, MRPL44, RABAC1, LMAN2L, RBM45, ATP5PO, OCEL1, SLC25A38, ARV1, BLOC1S2, ZXDA, NDUFB2, PIGBOS1,
BCL2L2-PABPN1, LAMTOR1, DEGS2, CIDECP1, CKLF, DTNBP1, KRTCAP2, NAA38, PMS2P4, TOP3A, PRRT3, COX17, HSD17B10, FAM120AOS, TIMM10B, RPF1, TSPO, CH17-270A2.2, HCFC1R1, TEFM, CSTF1, MAIP1, LEMD3, CDK2AP2, P2RY6,
PIK3R4, ATP5IF1, HEATR3, HSD17B1, BOLA2B, IFIH1, PEX14, PEX16, RP11-1021N1.1, ACBD3, ZNF691, CDC123, SMIM11B, PTGER2, MED4, RWDD3, ELOB, MED30, ABI3, DPAGT1, MRPL48, TATDN1, RAB11B, AUP1, ASCC1,
TREX1, U2AF1, UBE2L3, NDUFB6, DNAJB6, PCMT1, AGK, C1orf122, ATP6V1F, CRBN, TCN2, UBALD2, ABHD8, PIP4P2, MICOS13, TAB1, ACOX3, MRPL40, SLC35E2A, PDCL, PRMT7, TNFSF10, HIC1, DHRSX, THAP3,
ATP6V1E1, PFDN2, DUSP28, ATP5MG, TMBIM1, CTC-487M23.8, SSR3, RNF146, LACTB, ZNF767P, RP5-862P8.3, LXN, RRAS, CASP9, SPSB1, TMA16, FAM174C, NTHL1, SSBP2, POLR3GL, EXOSC3, TYROBP, FBXO21, LSM2, CXCR3,
MGST2, ZNHIT6, TMEM185A, DEDD, ABCC11, TMEM238L, OTUB1, CDK9, MDK, IGHMBP2, PRIMPOL, SUPT5H, ZSWIM4, SLC38A12, GCFC2, TMEM69, HSD17B7P2, SRPRA, AC007325.4, TAPBP, NUP62CL, MRPS18C, PIGF, PCTP, GALT,
IMP3, PLSCR1, MED19, RP11-561C5.4, TMEM131L, RABL3, HTRA2, RNF5, METTL5, DYNLT2B, BLNK, UBE2E2, BLVRB, BRMS1, SENP8, SIGIRR, RNLS, CCL8, CHMP2B, AC104532.2, POLE4, NCK1, RP4-613B23.5, SPTSSA, ACTR3C,
ZNF786, ZNF687, HAUS7, SLIRP, TANGO2, TPST2, HCG4B, PIN1, ERCC1, FCER1G, DCAKD, DNAJC19, TMEM126A, TCEA1, GNG10, COA6, MRFAP1L1, TPM3P1, SDF2, IGKV1-39, WDR20, SLC25A53, NOXO1, SPATA2L, ING2,
IQSEC2, MICOS10, ALG3, SPDEF, METAP1, MS4A4A, FAM117A, HCG4P7, DHRS7B, RP11-196G11.1, FSAF1, UFM1, PRKAR1B, ZNF232, TIGAR, COX7B, CAAP1, KRTCAP3, DPP3, DNAJC17, RNF181, SIK3, CTD-2583A14.10, TSTD1, PLA2G10,
DAD1, EMC4, P2RY10, MIF4GD, SRD5A3, MFSD6L, DUSP12, SLC29A3, POLR2I, PSMD10, UNK, MRPL11, ZNF576, LMBRD1, SERPINA6, ZBTB45, MIEN1, BOLA3, AP1M2, RP11-977G19.10, TMPRSS4, PCDH19, PMVK, NOG, DMAC1,
ZDHHC4, DPY30, PPWD1, SPA17, CENPM, TMEM238, FXYD1, NIP7, WDR83OS, PDSS2, C19orf53, NUP42, NOP10, CCDC159, RBX1, SHLD3, CMTM7, PCSK1N, PDCD6, MAGEH1, HSPE1, FIS1, RP11-80H5.5, TMEM187, GAPDHP2

Transcription factor: HMGN3 (high mobility group nucleosomal binding domain 3)
